microRNA set: negative regulation of protein kinase B signaling (GO:0051898)
Species: Rattus norvegicus
Database: miEAA, GO Annotations mature

microRNAs (1):
- rno-miR-145-5p
